# autosomal dominant thrombophilia due to protein C deficiency

Organism: Homo sapiens
Source: Alliance of Genome Resources disease annotations
Evidence codes: IAGP association of genotype and phenotype

A thrombophilia characterized by reduced serum levels or impaired activity of PROC and in some patients recurrent venous thrombosis that has material basis in heterozygous mutation in the PROC gene on chromosome 2q14.3.

Associated genes (1):
- PROC (protein C, inactivator of coagulation factors Va and VIIIa): implicated, IAGP

Identifier: DOID:0111909
Synonyms: hereditary thrombophilia due to protein C deficiency, autosomal dominant; PROC Deficiency, Autosomal Dominant; protein C deficiency, autosomal dominant; THPH3
Parent terms: is a Congenital Thrombotic Disease, due to Protein C Deficiency
